# cellular response to corticotropin-releasing hormone stimulus

Organism: Gallus gallus
Source: Gene Ontology annotations
Aspect: biological process
Evidence codes: IBA biological aspect of ancestor; IDA direct assay; IEA electronic annotation; ISS sequence or structural similarity

Any process that results in a change in state or activity of a cell (in terms of movement, secretion, enzyme production, gene expression, etc.) as a result of a corticotropin-releasing hormone stimulus. Corticotropin-releasing hormone is a peptide hormone involved in the stress response.

Genes annotated directly (7):
- CRHR1 (corticotropin releasing hormone receptor 1): involved in, IEA; ISS
- RARA (retinoic acid receptor alpha): involved in, IBA
- CRHR2 (corticotropin releasing hormone receptor 2): involved in, IEA
- A0A8V0ZYL9: involved in, IBA
- NR4A1 (nuclear receptor subfamily 4 group A member 1): involved in, IBA; IEA
- NR4A3 (nuclear receptor subfamily 4 group A member 3): involved in, IBA; IEA
- NR3C1 (nuclear receptor subfamily 3 group C member 1): involved in, IDA (occurs in pituitary gland cell) PMID:15070856

Identifier: GO:0071376
Synonyms: cellular response to corticoliberin stimulus; cellular response to corticotropin-releasing factor stimulus; cellular response to CRF stimulus; cellular response to CRH stimulus
Parent terms: is a response to corticotropin-releasing hormone; is a cellular response to peptide hormone stimulus
